BIOCARTA_EICOSANOID_PATHWAY
Mus musculus, MSigDB 2026.2.Mm, BioCarta pathways

Eicosanoid Metabolism

Members (20):
- Alox5 (arachidonate 5-lipoxygenase)
- Alox5ap (arachidonate 5-lipoxygenase activating protein)
- Cysltr1 (cysteinyl leukotriene receptor 1)
- Ephx1 (epoxide hydrolase 1, microsomal)
- Ephx2 (epoxide hydrolase 2, cytoplasmic)
- Hpgds (hematopoietic prostaglandin D synthase)
- Pla2g4a (phospholipase A2, group IVA (cytosolic, calcium-dependent))
- Plcb1 (phospholipase C, beta 1)
- Ptger1 (prostaglandin E receptor 1 (subtype EP1))
- Ptger2 (prostaglandin E receptor 2 (subtype EP2))
- Ptger3 (prostaglandin E receptor 3 (subtype EP3))
- Ptger4 (prostaglandin E receptor 4 (subtype EP4))
- Ptges (prostaglandin E synthase)
- Ptgfr (prostaglandin F receptor)
- Ptgir (prostaglandin I receptor (IP))
- Ptgis (prostaglandin I2 (prostacyclin) synthase)
- Ptgs1 (prostaglandin-endoperoxide synthase 1)
- Ptgs2 (prostaglandin-endoperoxide synthase 2)
- Tbxa2r (thromboxane A2 receptor)
- Tbxas1 (thromboxane A synthase 1, platelet)
